Organism: Rattus norvegicus
Source: Gene Ontology annotations
Aspect: biological process
Evidence codes: IBA biological aspect of ancestor; IEA electronic annotation; ISO sequence orthology

Genes annotated directly (1):
- Adprs (ADP-ribosylserine hydrolase): involved in, IBA; IEA; ISO

GO term: peptidyl-serine ADP-deribosylation
The removal of ADP-ribose from ADP-ribosylserine.
Identifier: GO:0140290
Parent terms: is a protein de-ADP-ribosylation
